Prostate-neutrophil
Homo sapiens, Harmonizome dataset Tabula Sapiens Gene-Cell Associations

neutrophil from prostate associated with CL_0000775 (Tabula Sapiens)

Set type: cell type
Association: gene-cell type associations by differential expression of gene across cell types
Measurement: gene expression by RNA-seq

Genes (100):
CXCR1 FCGR3B CXCR2 PROK2 ZDHHC19 G0S2 TNFRSF10C CMTM2 TPM1 NEFH HBA2 HBA1 ZG16B VNN2 MIOX SLC8A1 OLAH CSTB CD177 ADGRG3 TMEM38A S100P MLLT11 LRRK2 MYBPC3
GSTM3 TGM4 CRX CPS1 LPCAT1 CSTA PDZK1IP1 TREM1 IL1R2 NKX3-1 SLC45A3 PPP1R12B UPB1 ATP6V1G2 MSMB ORM1 TSPAN2 DUOX1 ECHDC3 PCP4 FCN1 PRSS27 KRT13 MGAM SC5D
S100A9 NECAB1 KCNJ15 GP2 TNFAIP6 TMEM88 PDLIM5 GCA S100A2 SHMT1 BDH2 CXCL1 S100A8 FTL KLK2 CCDC28B TESC REPS2 APOE SIPA1L2 ORM2 C1QA SERPINA1 S100A12 SVIL
SUCLG1 ALPL AZGP1 SLCO4C1 LACTB2 TPMT XRCC4 SCGB3A1 IFI6 TTC38 CSF3R ANXA4 FOLR3 ATP2A2 PDLIM7 CTSH MNDA MSRA PGM1 SLPI FAHD1 PADI4 MS4A4A SLC25A37 PGLYRP1
